Organism: Drosophila melanogaster
Source: Gene Ontology annotations
Aspect: biological process
Evidence codes: IBA biological aspect of ancestor; IDA direct assay; IEA electronic annotation; IGI genetic interaction; IMP mutant phenotype; ISS sequence or structural similarity

Genes annotated directly (10):
- Prx2 (Peroxiredoxin 2): involved in, IDA PMID:11677042; IBA; IEA
- Prx6b (Peroxiredoxin 6b): involved in, IDA PMID:11677042
- Prx1 (Peroxiredoxin 1): involved in, ISS; IBA
- Prx6c (Peroxiredoxin 6c): involved in, IDA PMID:11677042
- Cat (Catalase): involved in, IGI with ACOX1 PMID:32169171; IEA; IBA
- Prx3 (Peroxiredoxin 3): involved in, IDA PMID:11677042; IBA; IEA
- Prx5 (Peroxiredoxin 5): involved in, IMP PMID:20869434; IBA
- Prx6a (Peroxiredoxin 6a): involved in, IDA PMID:11677042
- CatB (Catalase B): involved in, IBA
- Prx4 (Peroxiredoxin 4): involved in, IDA PMID:11677042; IBA; IEA

GO term: hydrogen peroxide catabolic process
The chemical reactions and pathways resulting in the breakdown of hydrogen peroxide (H2O2).
Identifier: GO:0042744
Synonyms: H2O2 catabolic process; hydrogen peroxide breakdown; hydrogen peroxide catabolism; hydrogen peroxide degradation
Parent terms: is a catabolic process; is a hydrogen peroxide metabolic process
